anterior lateral line development
Danio rerio, FishEnrichr library Phenotype GeneRIF

Set type: genes linked to the term through PubMed papers that mention both

Genes (18):
- cdh6 (cadherin 6)
- ctcf (CCCTC-binding factor (zinc finger protein))
- dlx3b (distal-less homeobox 3b)
- foxi1 (forkhead box i1)
- gmnn (geminin DNA replication inhibitor)
- il6 (interleukin 6 (interferon, beta 2))
- il6r (interleukin 6 receptor)
- il6st (interleukin 6 cytokine family signal transduce)
- lgr4 (leucine rich repeat containing G protein-coupled receptor 4)
- lgr6 (leucine rich repeat containing G protein-coupled receptor 6)
- mmp15a (matrix metallopeptidase 15a)
- mmp15b (matrix metallopeptidase 15b)
- pcdh17 (protocadherin 17)
- pcdh19 (protocadherin 19)
- prune2 (prune homolog 2 with BCH domain)
- runx1 (RUNX family transcription factor 1)
- stmn2b (stathmin 2b)
- tal1 (T-cell acute lymphocytic leukemia 1)
